increased mature snoRNA level
Schizosaccharomyces pombe, PomBase single-locus phenotype annotations

A cell phenotype observed in the vegetative growth phase of the life cycle in which the amount of mature snoRNA measured in a cell is higher than normal.

Identifier: FYPO:0002933
Synonyms: increased mature small nucleolar RNA level; increased mature snoRNA level during vegetative growth
Parent terms: is a altered snoRNA or precursor level

Genes whose perturbation gives this phenotype (4):
- cid14 (TRAMP complex poly(A) polymerase subunit Cid14): cid14delta (deletion, transcript expression level) PMID:20129053
- mamRNA: mamRNA(11-510)delta (partial_nucleotide_deletion, Not assayed or wild type, microscopy) PMID:40185772
- nab2 (poly(A)-binding protein Nab2): nab2::kanMX6 (disruption, Null, transcript expression level) PMID:24081329
- rrp6 (exosome 3'-5' exoribonuclease subunit Rrp6): rrp6delta (deletion, transcript expression level) PMID:20129053
